mannosyl-glycoprotein endo-beta-N-acetylglucosaminidase activity
Xenopus tropicalis, Gene Ontology annotations

Catalysis of the endohydrolysis of the N,N'-diacetylchitobiosyl unit in high-mannose glycopeptides and glycoproteins containing the -[Man(GlcNAc)2]Asn-structure. One N-acetyl-D-glucosamine residue remains attached to the protein; the rest of the oligosaccharide is released intact.

Identifier: GO:0033925
Parent terms: is a hydrolase activity, hydrolyzing O-glycosyl compounds
Aspect: molecular function
Evidence codes: IBA biological aspect of ancestor; IEA electronic annotation

Genes annotated directly (1):
- engase (endo-beta-N-acetylglucosaminidase): enables, IEA; IBA
